Organism: Homo sapiens
Source: Harmonizome dataset Sanger Dependency Map Cancer Cell Line Proteomics
Set type: cell line
Association: gene-cell line associations by differential expression of genes across cell lines
Measurement: protein expression by mass spectrometry

Higher abundance (100):
ISG20L2 SETD1A NAA40 TLN2 MYOZ2 RCN3 GSPT2 TGFBI YKT6 MARCKS TGS1 ARL1 TMEM263 CSRP2 TSC22D3 MYH11 CNN2 CNN3 ORC3 BPGM SFI1 LIMS1 PPIC PPIB PRKACB
DHX8 ZNF146 TTYH3 RND3 P3H3 ANXA5 RASA1 MTOR PPM1L MYDGF COL6A3 CHD1L ARPC1A STRN3 TGFB1I1 ACTN1 GPX8 CTSA TNC DYNC2H1 WDR47 ARFGAP1 ITIH3 FKBP10 TBC1D15
ABCA7 DES COL6A2 P4HA1 P4HA2 SH3BGRL3 PGM1 AMPH LSS FHL3 KNSTRN FKBP7 TPD52L2 PLBD2 DDX52 PKLR VCL POP4 EFHD1 ERBB2 NCOR2 RHOXF1 RDH11 ABHD14A COL6A1
NTM CRTAP SERPINH1 ARF4 WDR1 PURB TXLNA SPAG5 ARNT MAPK15 CABP7 PDLIM4 SEC23A MANF DYNLL1P7 NAA35 NAPG IVNS1ABP ZMPSTE24 NT5E SAR1A P3H1 PGM5 PDLIM2 THY1

Lower abundance (99):
- ABHD16A (abhydrolase domain containing 16A, phospholipase)
- ADAM17 (ADAM metallopeptidase domain 17)
- ALDH5A1 (aldehyde dehydrogenase 5 family member A1)
- APOO (apolipoprotein O)
- ARMC10 (armadillo repeat containing 10)
- BCAP29 (B cell receptor associated protein 29)
- C1orf35 (chromosome 1 open reading frame 35)
- CAMLG (calcium modulating ligand)
- COQ9 (coenzyme Q9)
- CRIPT (CXXC repeat containing interactor of PDZ3 domain)
- DAP3 (death associated protein 3)
- DARS2 (aspartyl-tRNA synthetase 2, mitochondrial)
- DAZAP1 (DAZ associated protein 1)
- DCAF16 (DDB1 and CUL4 associated factor 16)
- DDX51 (DEAD-box helicase 51)
- DHODH (dihydroorotate dehydrogenase (quinone))
- DIAPH3 (diaphanous related formin 3)
- DNAJB6 (DnaJ heat shock protein family (Hsp40) member B6)
- ELP2 (elongator acetyltransferase complex subunit 2)
- EPB41 (erythrocyte membrane protein band 4.1)
- EXOC6B (exocyst complex component 6B)
- F11R (F11 receptor)
- FCHSD2 (FCH and double SH3 domains 2)
- FOSL2 (FOS like 2, AP-1 transcription factor subunit)
- GBP2 (guanylate binding protein 2)
- GCA (grancalcin)
- GPATCH4 (G-patch domain containing 4 (gene/pseudogene))
- GPD1L (glycerol-3-phosphate dehydrogenase 1 like)
- GTF3C3 (general transcription factor IIIC subunit 3)
- HOXD3 (homeobox D3)
- IKBKB (inhibitor of nuclear factor kappa B kinase subunit beta)
- ISOC1 (isochorismatase domain containing 1)
- KAT7 (lysine acetyltransferase 7)
- KNOP1 (lysine rich nucleolar protein 1)
- KRT75 (keratin 75)
- LIG1 (DNA ligase 1)
- LSR (lipolysis stimulated lipoprotein receptor)
- MED22 (mediator complex subunit 22)
- MEPCE (methylphosphate capping enzyme)
- MFN1 (mitofusin 1)
- MRPL2 (mitochondrial ribosomal protein L2)
- MRPL4 (mitochondrial ribosomal protein L4)
- MRPL51 (mitochondrial ribosomal protein L51)
- MRPL54 (mitochondrial ribosomal protein L54)
- MRPS21 (mitochondrial ribosomal protein S21)
- MRPS25 (mitochondrial ribosomal protein S25)
- MRPS30 (mitochondrial ribosomal protein S30)
- MSI2 (musashi RNA binding protein 2)
- NARS2 (asparaginyl-tRNA synthetase 2, mitochondrial)
- NFKB2 (nuclear factor kappa B subunit 2)
- NR4A2 (nuclear receptor subfamily 4 group A member 2)
- NT5C (5', 3'-nucleotidase, cytosolic)
- NUDT16 (nudix hydrolase 16)
- NUP54 (nucleoporin 54)
- NUP88 (nucleoporin 88)
- NUSAP1 (nucleolar and spindle associated protein 1)
- OSBPL3 (oxysterol binding protein like 3)
- OSBPL5 (oxysterol binding protein like 5)
- PALD1 (phosphatase domain containing paladin 1)
- PDS5B (PDS5 cohesin associated factor B)
- PDSS2 (decaprenyl diphosphate synthase subunit 2)
- PEX19 (peroxisomal biogenesis factor 19)
- PIK3R1 (phosphoinositide-3-kinase regulatory subunit 1)
- PNO1 (partner of NOB1 homolog)
- POLDIP2 (DNA polymerase delta interacting protein 2)
- POLR3K (RNA polymerase III subunit K)
- PPHLN1 (periphilin 1)
- PTCD3 (pentatricopeptide repeat domain 3)
- PTPMT1 (protein tyrosine phosphatase mitochondrial 1)
- RAD21 (RAD21 cohesin complex component)
- RFC3 (replication factor C subunit 3)
- RPRD2 (regulation of nuclear pre-mRNA domain containing 2)
- RTTN (rotatin)
- SARM1 (sterile alpha and TIR motif containing 1)
- SGSH (N-sulfoglucosamine sulfohydrolase)
- SHPK (sedoheptulokinase)
- SMC1A (structural maintenance of chromosomes 1A)
- SMPD4 (sphingomyelin phosphodiesterase 4)
- SNX33 (sorting nexin 33)
- SSBP1 (single stranded DNA binding protein 1)
- TAOK3 (TAO kinase 3)
- TECPR2 (tectonin beta-propeller repeat containing 2)
- TFAM (transcription factor A, mitochondrial)
- TJAP1 (tight junction associated protein 1)
- TP53BP2 (tumor protein p53 binding protein 2)
- TPR (translocated promoter region, nuclear basket protein)
- TRIM65 (tripartite motif containing 65)
- TSPAN13 (tetraspanin 13)
- TTC7A (tetratricopeptide repeat domain 7A)
- UBE4B (ubiquitination factor E4B)
- UBQLN4 (ubiquilin 4)
- USF1 (upstream transcription factor 1)
- VPS33A (VPS33A core subunit of CORVET and HOPS complexes)
- VPS53 (VPS53 subunit of GARP complex)
- WDR18 (WD repeat domain 18)
- WDR43 (WD repeat domain 43)
- WDR46 (WD repeat domain 46)
- WDR5 (WD repeat domain 5)
- ZNF557 (zinc finger protein 557)

Gene list: 42-MG-BA
cell line derived from Glioblastoma Tumour (Cell Model Passports, SIDM00982)
Link: https://cellmodelpassports.sanger.ac.uk/passports/SIDM00982
